FZD6 (Homo sapiens): relations recorded in curated interaction databases

FZD6 interacts with ADGRG5 (IntAct/BioGRID) [PMID 28514442]; B3GAT1 (BioGRID) [PMID 34079125]; C3orf52 (BioGRID) [PMID 33961781]; CANX (BioGRID) [PMID 35271311]; CCDC88C (BioGRID) [PMID 26126266]; CD1A (BioGRID) [PMID 33961781]; CD3E (BioGRID) [PMID 33961781]; CD79A (BioGRID) [PMID 33961781]; CHRNA1 (BioGRID) [PMID 33961781]; CHRNA4 (BioGRID) [PMID 33961781]; CLEC4E (BioGRID) [PMID 33961781]; CXCL6 (BioGRID) [PMID 26186194, 28514442, 33961781]; ECEL1 (BioGRID) [PMID 33961781]; ELAVL1 (BioGRID) [PMID 19322201]; EP300 (BioGRID) [PMID 33742100]; GABRE (IntAct/BioGRID) [PMID 26186194, 28514442, 33961781]; GGH (BioGRID) [PMID 33961781]; GP9 (BioGRID) [PMID 33961781]; GXYLT1 (BioGRID) [PMID 33961781]; HLA-G (BioGRID) [PMID 33961781]; HRAS (BioGRID) [PMID 30639242]; ITM2C (BioGRID) [PMID 33961781]; KLRC1 (BioGRID) [PMID 33961781]; LMBR1L (BioGRID) [PMID 31073040]; LRRC55 (BioGRID) [PMID 33961781].
FZD6 interacts with NKAIN1 (BioGRID) [PMID 33961781]; NPTX2 (IntAct) [PMID 30833544]; OR1D4 (BioGRID) [PMID 33961781]; PSCA (BioGRID) [PMID 33961781]; PTPRN (BioGRID) [PMID 33961781]; RAC1 (BioGRID) [PMID 31871319]; RAC2 (BioGRID) [PMID 31871319]; RAC3 (BioGRID) [PMID 31871319]; RHOA (BioGRID) [PMID 31871319]; RHOB (BioGRID) [PMID 31871319]; RHOC (BioGRID) [PMID 31871319]; RPN1 (BioGRID) [PMID 32788342]; SCN4A (BioGRID) [PMID 33961781]; SFRP1 (IntAct/BioGRID/HPRD) [PMID 10347172]; SFTPC (BioGRID) [PMID 33961781]; SIRPD (BioGRID) [PMID 33961781]; SYNE4 (IntAct/BioGRID) [PMID 26186194, 28514442, 33961781]; TGOLN2 (BioGRID) [PMID 35696571]; TMEM132A (IntAct/BioGRID) [PMID 26496610]; TMEM17 (IntAct/BioGRID) [PMID 26638075]; TMEM216 (IntAct/BioGRID) [PMID 26638075]; TMEM95 (BioGRID) [PMID 33961781]; TMPRSS12 (IntAct/BioGRID) [PMID 28514442, 33961781]; UGT1A7 (BioGRID) [PMID 33961781]; VNN2 (IntAct/BioGRID) [PMID 28514442, 33961781].
FZD6 interacts with WNT4 (HPRD) [PMID 15265686]; ZDHHC12 (BioGRID) [PMID 33961781]; ZNRF3 (IntAct/DIP) [PMID 22575959]; ZNRF4 (IntAct/BioGRID) [PMID 28514442, 33961781].